Gene list: box h/aca rnp complex
Species: Homo sapiens
Database: Harmonizome dataset COMPARTMENTS Text-mining Protein Localization Evidence Scores
Description: A ribonucleoprotein complex that contains an RNA of the box H/ACA type, a subtype of the small nucleolar RNA (snoRNA) family. RNA pseudouridylation (isomerization of uridine to pseudouridine) is the major, and most likely the ancestral, function of H/ACA RNPs, although some have evolved other functions. Pseudouridylation targets include both large and small ribosomal RNAs (rRNAs), and on U2 small nuclear RNA (U2 snRNA). (Gene Ontology, GO_0072588)
Set type: cellular component
Association: protein-cellular component associations from automated text-mining of biomedical literature
Measurement: association by text-mining

Genes (22):
NOP56, NOP58, PUS7, TARBP1, NHP2, FBLL1, RPL7, STPG1, SECISBP2, HNRNPDL, RNASET2, NOP10, HNRNPC, NOL3, DKC1, DDX21, ALLC, SERPINA4, RNASE1, RNASEH2A, MGAM, IFNA1
